Set: 17638852-Table6
Species: Homo sapiens
Database: Harmonizome dataset GeneSigDB Published Gene Signatures
Study: PMID:17638852
Link: http://genesigdb.org/genesigdb/signaturedetail.jsp?signatureId=17638852-Table6
Set type: PubMedID
Association: gene-PubMedID associations by PubMedID of publication reporting gene signature
Measurement: association by data aggregation

Genes (69):
AIM2, APOBEC3B, BAX, C1GALT1, CCND2, CCR4, CCR7, CD1A, CD1C, CD207, CEP43, CMA1, COL21A1, CTNNBIP1, CTSG, DUSP5, FCER1A, FCGBP, FRZB, FYB1, GBP1, GSTT1, HLA-DQB2, HLA-DRB4, HLF,
HSPD1, IFNAR2, IGKC, IL10, IL11RA, IL21R, IL2RB, ISG20, ITGB7, KIT, KRT15, KRT18, LAG3, LAMC3, LCP2, LILRA3, LTBP4, MATN2, MATN4, MMP27, MX2, NFATC2IP, NFIB, NUP98, OAS1,
OAS2, PADI2, PIM2, PLAAT4, PRKCQ, PTPRCAP, RIGI, S100A1, S100B, SCEL, SH2D1A, TCF7L1, TNFSF14, TNIK, TNIP3, VAV1, WIF1, ZAP70, ZC3HAV1
